# ZNF135 (zinc finger protein 135)

Organism: Homo sapiens
Source: ChEA3 tissue library, retina
Content: genes co-expressed with the factor in samples of this tissue

Co-expressed genes (300):
ZNF528, PCYT1B, ZDHHC8BP, VSTM2B, DSCAM, HUNK, PEG3, NEXMIF, NHS, ZNF606, ZNF521, ABAT, ZNF559, ARMCX4, ASXL3, ZNF439, RP5-981L23.2, RALGPS1, NXF2B, PAK3, ZIM2, TCP11X2, ULK2, CDH20, CECR2,
ZIK1, NLGN4X, LGI4, MYT1, SHISA7, ZNF776, MAGEE2, PCDH19, POGZ, ARK2C, ZNF334, PAK5, SUGP2, NNAT, PIP4K2B, RHBDL3, ZFP3, GDPD2, CADM3, HEYL, TFAP2B, PREX1, ZNF154, ZNF559-ZNF177, FBN3,
CELF5, ZMAT1, GRIA1, ZNF663P, ZNF671, GLRA2, TRIM67, PCDH11X, DPY19L3, PARP6, SEMA6A, KIZ, SEPTIN6, MPO, ZNF418, PIPOX, IQCN, TENM1, SRGAP3, NCAM1, PJA1, IFT27, CELF4, SEPTIN3, GPR173,
ZNF662, ZNF711, CELF2, GPRASP3, ZNF577, ZNF532, PTCH1, RBM5, LSAMP, TOX3, NOVA1, NLGN3, DDX17, MSI2, SETBP1, MYO15B, MUM1, ADAMTS18, SEZ6L, ZNF254, ZNF641, TMTC2, NSG2, RALGAPA2, ZNF382,
HYDIN2, ZNF397, ADARB1, DNAAF9, ZNF558, NCAN, YPEL1, CDH7, LUC7L, LETM1P2, CTD-3018O17.5, PTPRD, NES, ZNF551, RNF144A, VSX2, GABBR1, CBLN2, ZSWIM5, ATP9A, SBK1, KCTD15, ZNF536, C3orf70, ZNF649,
TBX2, L3MBTL1, PTPRO, GRIN3A, MAP6, ZNF423, ELAVL3, ZCCHC12, CES4A, JPH4, LUC7L3, GPRASP2, PTPN5, FXYD6, DNMT3B, DIPK1C, KCNQ2, LRRN3, DACH2, CASTOR3P, ATAT1, DLG3, TMEM35A, CUX2, SLC7A3,
CACNG5, BACH2, PLEKHA6, ZNF737, TM2D3, GNG2, MATCAP1, NR2E1, DRP2, ZNF549, NOVA2, PKIA, SPIN3, DLG2, SRRM4, PLCH1, GRIA2, INTS6L, ERVK3-1, ZNF43, ZIC3, KLHDC8A, RRN3P1, ZNF594, NALF2,
SMPD3, RIMS3, TCF4, RPAIN, SCN2A, NXF4, SOX2, MTCL2, INPP5F, LRRTM2, ZNF609, CPNE4, WASH5P, SATB1, RABL2A, ZNF248, MTERF4, RNPC3, MTMR4, CNTNAP4, TEX14BP, REEP1, TTYH1, MAPT, ZNF134,
TSPOAP1, ASTN1, TMEM121B, PMEPA1, PHLPP1, RALYL, ZNF337, RTN1, GTF2IP1, SETD4, ZKSCAN2, TTC3, SUPT7L, ZNF133, TMTC4, RP3-389A20.5, SHD, IGLON5, PHC1, CBFA2T2, ZNF417, ARHGAP33, PDE9A, NCOA5, ZNF302,
OLIG2, SORCS1, PRKCB, CTNND2, MEX3A, MAB21L1, DTX4, NOL4, SLC25A27, ZNF821, PLPPR1, CHD6, FSTL4, CACNA2D2, SORCS2, CES5AP1, AC006115.6, FAR2P2, MSL1, ZNF512, RBM4B, STARD9, BNIP3P9, C2CD5, ZNF772,
DCLK2, HMG20A, BARHL2, ZNF627, TFAP2C, RNF112, ZNF253, SYT11, KCNAB3, UNC13A, AC073464.7, RBFOX1, ZNF350, DET1, MOB3B, KIDINS220, SAMD14, ATL1, RGS8, TRO, RIBC2, CTC-360J11.4, SALL3, CACNG4, RIPOR2,
GALNT8, TRIB2, MAGEA8, EPM2AIP1, KIAA0408, FYN, OTUD7A, ZNF781, ITSN1, GABRA3, USP43, ZNF211, SLC4A8, VASH2, ZNF763, ZBED5, RASA4, IPO5P1, GTF2IRD2B, PTPRZ1, PSD2, ZNF132, PAX6, TRIM52, SCRT2
